Gene set: PMC3229113-gmb-34-1-587-suppl1.pdf-1-RPS6KA2 RPS6KA2
Species: Homo sapiens
Database: Enrichr library Rummagene kinases
Study: PMC3229113
Set type: gene sets mined from supplementary tables of open-access papers
Resource: https://rummagene.com/

Genes (51):
- ADCK1 (aarF domain containing kinase 1)
- ADCK2 (aarF domain containing kinase 2)
- ADCK5 (aarF domain containing kinase 5)
- ALPK1 (alpha kinase 1)
- ALPK2 (alpha kinase 2)
- ALPK3 (alpha kinase 3)
- ATM (ATM serine/threonine kinase)
- ATR (ATR checkpoint kinase)
- BCKDK (branched chain keto acid dehydrogenase kinase)
- BCR (BCR activator of RhoGEF and GTPase)
- BRD2 (bromodomain containing 2)
- BRD3 (bromodomain containing 3)
- BRD4 (bromodomain containing 4)
- BRDT (bromodomain testis associated)
- C8orf44-SGK3 (C8orf44-SGK3 readthrough)
- COQ8A (coenzyme Q8A)
- COQ8B (coenzyme Q8B)
- EEF2K (eukaryotic elongation factor 2 kinase)
- FASTK (Fas activated serine/threonine kinase)
- HSPB8 (heat shock protein family B (small) member 8)
- MTOR (mechanistic target of rapamycin kinase)
- PDK1 (pyruvate dehydrogenase kinase 1)
- PDK2 (pyruvate dehydrogenase kinase 2)
- PDK3 (pyruvate dehydrogenase kinase 3)
- PDK4 (pyruvate dehydrogenase kinase 4)
- PRKDC (protein kinase, DNA-activated, catalytic subunit)
- RIOK1 (RIO kinase 1)
- RIOK2 (RIO kinase 2)
- RIOK3 (RIO kinase 3)
- RPS6KA1 (ribosomal protein S6 kinase A1)
- RPS6KA3 (ribosomal protein S6 kinase A3)
- RPS6KA6 (ribosomal protein S6 kinase A6)
- RPS6KC1 (ribosomal protein S6 kinase C1)
- RPS6KL1 (ribosomal protein S6 kinase like 1)
- RSKR (ribosomal protein S6 kinase related)
- SGK1 (serum/glucocorticoid regulated kinase 1)
- SGK2 (serum/glucocorticoid regulated kinase 2)
- SGK3 (serum/glucocorticoid regulated kinase family member 3)
- SMG1 (SMG1 nonsense mediated mRNA decay associated PI3K related kinase)
- STK32A (serine/threonine kinase 32A)
- STK32B (serine/threonine kinase 32B)
- STK32C (serine/threonine kinase 32C)
- TAF1 (TATA-box binding protein associated factor 1)
- TAF1L (TATA-box binding protein associated factor 1 like)
- TRIM33 (tripartite motif containing 33)
- TRPM6 (transient receptor potential cation channel subfamily M member 6)
- TRPM7 (transient receptor potential cation channel subfamily M member 7)
- TRRAP (transformation/transcription domain associated protein)
- TWF1 (twinfilin actin binding protein 1)
- TWF2 (twinfilin actin binding protein 2)
- WHR1 (winged helix repair factor 1)
